Set: positive regulation of alpha-beta t cell proliferation
Species: Homo sapiens
Database: Harmonizome dataset GO Biological Process Annotations
Description: Any process that activates or increases the frequency, rate or extent of alpha-beta T cell proliferation. (Gene Ontology, GO_0046641)
Link: http://amigo.geneontology.org/amigo/term/GO:0046641
Set type: biological process
Association: gene-biological process associations from curated gene annotations
Measurement: association by literature curation

Genes (16):
- ZAP70 (zeta chain of T cell receptor associated protein kinase 70)
- XCL1 (X-C motif chemokine ligand 1)
- CD55 (CD55 molecule (Cromer blood group))
- HLA-E (major histocompatibility complex, class I, E)
- IL12B (interleukin 12B)
- CD80 (CD80 molecule)
- CCR2 (C-C motif chemokine receptor 2)
- EBI3 (Epstein-Barr virus induced 3)
- IL18 (interleukin 18)
- CD3E (CD3 epsilon subunit of T-cell receptor complex)
- IL23A (interleukin 23 subunit alpha)
- BLM (BLM RecQ like helicase)
- RIPK2 (receptor interacting serine/threonine kinase 2)
- SYK (spleen associated tyrosine kinase)
- CD28 (CD28 molecule)
- TNFSF4 (TNF superfamily member 4)
